increased intestinal adenoma incidence
Mus musculus, Mouse Genome Informatics, Mammalian Phenotype annotations of single-gene genotypes

greater than the expected number of a benign epithelial neoplasm with a glandular organization arising in the small and/or large intestine, occurring in a specific population in a given time period

Identifier: MP:0002404
Synonyms: increased intestinal adenomata incidence; increased intestine adenoma incidence
Parent terms: is a abnormal intestine morphology; is a increased gastrointestinal tumor incidence; is a increased adenoma incidence
Child terms with annotated genes: increased colon adenoma incidence (7)

Genes whose perturbation gives this phenotype (20):
- Apc (APC, WNT signaling pathway regulator): Apc<Min>/Apc<+> PMID:2296722; Apc<tm1Mmt>/Apc<+> PMID:12384562; Apc<tm1Rak>/Apc<+> PMID:8090754; 16 more
- B3gnt6 (UDP-GlcNAc:betaGal beta-1,3-N-acetylglucosaminyltransferase 6): B3gnt6<tm1Lx>/B3gnt6<tm1Lx> PMID:17517967
- Cdx2 (caudal type homeobox 2): Cdx2<tm1Fbe>/Cdx2<+> PMID:9052785
- Ctnnb1 (catenin beta 1): Ctnnb1<tm1Mmt>/Ctnnb1<+> PMID:21205788; Ctnnb1<tm1.2Wvv>/Ctnnb1<+> PMID:21307168
- Dcc (DCC netrin 1 receptor): Dcc<tm1.1Mehl>/Dcc<tm1.1Mehl> PMID:22158121
- Helq (helicase, POLQ-like): Helq<Gt(RRF112)Byg>/Helq<+> PMID:24005329
- Men1 (multiple endocrine neoplasia 1): Men1<tm1Zqw>/Men1<+> PMID:12819299
- Mlh1 (mutL homolog 1): Mlh1<tm1Lisk>/Mlh1<tm1Lisk> PMID:11940649; Mlh1<tm1Rak>/Mlh1<tm1Rak> PMID:19805137
- Msh6 (mutS homolog 6): Msh6<tm1Wed>/Msh6<tm1Wed> PMID:15324697
- Nuak2 (NUAK family, SNF1-like kinase, 2): Nuak2<tm1Esu>/Nuak2<+> PMID:18307533
- Pax6 (paired box 6): Pax6<Sey-4H>/Pax6<+> PMID:17660683
- Pold1 (polymerase (DNA directed), delta 1, catalytic subunit): Pold1<tm1.1Bdp>/Pold1<tm1.1Bdp> PMID:19805137
- Pole (polymerase (DNA directed), epsilon): Pole<tm1.1Bdp>/Pole<tm1.1Bdp> PMID:19805137
- Smad4 (SMAD family member 4): Smad4<E6sad>/Smad4<+> PMID:12557227
- Stk11 (serine/threonine kinase 11): Stk11<tm1.1Jish>/Stk11<+> PMID:12060709
- Tcf7 (transcription factor 7, T cell specific): Tcf7<tm1Cle>/Tcf7<tm1Cle> PMID:10489374
- Tmigd1 (transmembrane and immunoglobulin domain containing 1): Tmigd1<em1Gpt>/Tmigd1<em1Gpt> PMID:33129760
- Tnk1 (tyrosine kinase, non-receptor, 1): Tnk1<tm1Sksuf>/Tnk1<+> PMID:18974114
- Tpx2 (TPX2, microtubule-associated): Tpx2<Gt(D028B03)Wrst>/Tpx2<+> PMID:22266221
- Trp53 (transformation related protein 53): Trp53<tm1.2Awbr>/Trp53<tm1.2Awbr> PMID:21411755; Trp53<tm1.2Awbr>/Trp53<+> PMID:21411755

Further genes annotated to more specific terms (5):
Bub1b, Fpr2, Ptprt, Tlr2, Trp53inp1
